argininosuccinate lyase activity
Aspergillus nidulans FGSC A4, Gene Ontology annotations

Catalysis of the reaction: N-(L-arginino)succinate = fumarate + L-arginine.

Identifier: GO:0004056
Parent terms: is a amidine-lyase activity
Aspect: molecular function
Evidence codes: IBA biological aspect of ancestor; IEA electronic annotation

Genes annotated directly (1):
- ANIA_02914 (argininosuccinate lyase ARG4): enables, IBA; IEA
